Relations of Homo sapiens CTDSPL2 in MSigDB transcription factor motif sets, through Pathway Commons

CTDSPL2 has its expression controlled by CEBPA; CEBPB; E2F1; E2F4; EBF2; ESRRA; FOXC1; FOXF2; FOXI1; FOXJ1; GATA1; GFI1; HAND1; HNF4A; MAF; MAZ; RB1; REL; RELA; SF1; SMAD1; STAT1; TEAD1; TFDP1; TFDP2.
CTDSPL2 has its expression controlled by ZHX2; ZIC1.